# choloyl-CoA hydrolase activity

Organism: Sus scrofa
Source: Gene Ontology annotations
Aspect: molecular function
Evidence codes: IEA electronic annotation

Catalysis of the reaction: choloyl-CoA + H2O = cholate + CoA.

Genes annotated directly (1):
- ACOT8 (acyl-CoA thioesterase 8): enables, IEA

Identifier: GO:0033882
Parent terms: is a acyl-CoA hydrolase activity
